# Foxp1 (forkhead box P1) (part 1 of 2)

Organism: Mus musculus
Source: TFLink, small- and large-scale evidence

Targets (4701):
1700056E22Rik, 1810010H24Rik, 1810024B03Rik, 1810062G17Rik, 2010109A12Rik, 2310009B15Rik, 2810408A11Rik, 3110070M22Rik, 4833439L19Rik, 4930519P11Rik, 4930524J08Rik, 4930558K02Rik, 4931422A03Rik, 4933406P04Rik, 6430548M08Rik, 6430550D23Rik, 9430015G10Rik, A730061H03Rik, AA474408, Aaas, Aacs, Aagab, Aak1, Aamdc, Aamp,
Aasdh, Aatf, Abca1, Abca17, Abca3, Abcb6, Abcc10, Abcd1, Abcd3, Abce1, Abcf1, Abcf2, Abcg1, Abcg2, Abhd10, Abhd11, Abhd13, Abhd17a, Abhd17c, Abhd18, Abhd2, Abhd4, Abi1, Abl2, Ablim1,
Ablim2, Abr, Abtb1, Acaa2, Acaca, Acad10, Acad11, Acad9, Acadsb, Acap2, Acap3, Acat2, Acbd4, Acbd5, Acer2, Aco2, Acot13, Acot2, Acot7, Acox3, Acp5, Acsl3, Acsl4, Acss2, Actb,
Actn4, Actr10, Actr2, Actr3, Actr5, Actr6, Acvr1b, Adam17, Adam9, Adamts17, Adamts6, Adarb1, Adat3, Adcy9, Add3, Adgrf4, Adh5, Adipor1, Adipor2, Adk, Adnp, Ado, Adpgk, Adprh, Adprs,
Adrb2, Adrm1, Adss2, Aebp2, Aff1, Aff4, Afg2a, Afg3l2, Aftph, Agap3, Agbl5, Agfg1, Aggf1, Ago1, Ago2, Agpat1, Agps, Agrn, Agtpbp1, Ahctf1, Ahcyl1, Ahcyl2, Ahi1, Ahsa2, Aida,
Aig1, Aimp1, Aip, Aire, Ajuba, Akap10, Akap11, Akap13, Akap8, Akap9, Akirin1, Akr1b10, Akt1s1, Akt2, Akt3, Aldh3a2, Aldh4a1, Aldh6a1, Aldh7a1, Aldoa, Alg10, Alg11, Alg2, Alg5, Alkbh4,
Alkbh5, Alkbh8, Als2, Als2cl, Alyref, Alyref2, Amacr, Ambra1, Amdhd1, Amfr, Amn1, Amz2, Anapc10, Anapc11, Anapc13, Anapc15, Anapc2, Anapc4, Anapc5, Angel1, Angel2, Ank, Ankhd1, Ankra2, Ankrd10,
Ankrd12, Ankrd13c, Ankrd13d, Ankrd17, Ankrd24, Ankrd28, Ankrd46, Ankrd50, Ankrd60, Anks3, Ano10, Ano8, Anp32a, Anp32b, Anxa5, Ap1ar, Ap1b1, Ap1g1, Ap1g2, Ap1m1, Ap2a2, Ap2b1, Ap2m1, Ap2s1, Ap3m1,
Ap3m2, Ap3s1, Ap3s2, Ap4b1, Ap4e1, Ap4m1, Ap5m1, Ap5z1, Apaf1, Apbb3, Apeh, Aph1a, Api5, Aplf, Apmap, Apobec1, Apoo, Appbp2, Appl1, Appl2, Aptx, Arap1, Arap2, Arc, Arel1,
Arf1, Arf3, Arf4, Arf5, Arf6, Arfip2, Arglu1, Arhgap11a, Arhgap12, Arhgap26, Arhgap27, Arhgap30, Arhgdib, Arhgef1, Arhgef16, Arhgef19, Arhgef40, Arhgef5, Arhgef7, Arid1a, Arid1b, Arid2, Arid3a, Arid3b, Arid5a,
Arih1, Arih2, Ark2n, Arl15, Arl16, Arl3, Arl4a, Arl4c, Arl5a, Arl5b, Arl6ip6, Arl8b, Armc1, Armc7, Armh1, Armh3, Arnt, Arpc2, Arpc4, Arpc5, Arpc5l, Arrb1, Arrb2, Arrdc1, Arrdc3,
Arv1, Asap1, Asap3, Asb15, Asb3, Asb6, Asb7, Asb8, Ascc3, Asf1a, Asf1b, Asl, Asnsd1, Aspscr1, Ass1, Asxl1, Asxl2, Atad2, Atad2b, Ate1, Atf1, Atf2, Atf4, Atf5, Atf7,
Atf7ip, Atg10, Atg101, Atg12, Atg13, Atg16l1, Atg16l2, Atg2a, Atg2b, Atg3, Atg4b, Atg5, Atg7, Atic, Atl2, Atl3, Atm, Atn1, Atosa, Atosb, Atox1, Atp10a, Atp11a, Atp11b, Atp1b1,
Atp1b2, Atp1b3, Atp2b1, Atp5f1c, Atp5f1d, Atp5mk, Atp5pb, Atp5pf, Atp6v0a2, Atp6v0d1, Atp6v0e, Atp6v1a, Atp6v1b2, Atp6v1d, Atp6v1f, Atp6v1g1, Atp7b, Atp8a1, Atp8a2, Atp8b4, Atp9a, Atp9b, Atpaf2, Atpsckmt, Atr,
Atraid, Atrn, Atxn1l, Atxn3, Atxn7l1, Atxn7l2, Atxn7l3, Auh, Aup1, Aurkaip1, Aven, Avl9, AW554918, Axdnd1, Axin1, Axin2, Azi2, Azin1, B3galnt2, B3gnt2, B4galnt1, B4galt1, B9d2, Babam2, Bacc1,
Bach2, Bag1, Bag5, Bag6, Bahcc1, Baiap2, Bambi, Banf1, Banp, Bap1, Bard1, Batf, Batf2, Bax, Baz1b, Baz2b, Bbc3, Bbof1, Bbs9, Bbx, BC106179, Bcap29, Bcap31, Bcas3, Bcat2,
Bckdha, Bckdhb, Bcl10, Bcl2, Bcl2l1, Bcl2l11, Bcl2l13, Bcl3, Bcl6, Bcl9, Bclaf1, Bclaf3, Bcorl1, Becn1, Bend6, Bet1, Bet1l, Bicd2, Bicdl1, Bid, Bin2, Bin3, Birc2, Birc3, Birc5,
Birc6, Blm, Bloc1s6, Bltp1, Blzf1, Bmal1, Bmp2k, Bmpr1a, Bnip3, Bnip3l, Bod1, Bod1l, Bola1, Borcs5, Bphl, Bptf, Braf, Brap, Brat1, Brca1, Brd2, Brd3, Bri3, Brix1, Brk1,
Brme1, Brms1l, Brox, Brpf1, Brpf3, Brwd1, Bsdc1, Bsg, Btaf1, Btbd1, Btbd6, Btbd7, Btbd8, Btc, Btd, Btf3l4, Btg1, Btnl10, Btrc, Bud23, Bzw1, C1galt1, C1galt1c1, C1qbp, C2,
C2cd2l, C2cd3, C2cd5, C8g, Caap1, Cabin1, Cacfd1, Cactin, Cacybp, Cad, Cadm1, Cage1, Calcoco1, Calcrl, Cald1, Calm1, Calm2, Calm3, Calr, Camk2d, Camk2g, Camk2n1, Camkk1, Camkmt, Camsap1,
Camta1, Cand1, Cand2, Cant1, Canx, Cap1, Cap2, Capn10, Capn7, Caprin2, Capza2, Capzb, Card19, Card6, Carm1, Carnmt1, Cars1, Casc3, Casp2, Casp3, Casp8, Casp8ap2, Casp9, Catsper2, Catspere2,
Cbarp, Cbfa2t2, Cbfb, Cbl, Cblb, Cbll1, Cbr1, Cbx4, Cbx6, Cbx8, Cby1, Cc2d1a, Cc2d1b, Ccar1, Ccdc107, Ccdc116, Ccdc117, Ccdc12, Ccdc122, Ccdc124, Ccdc126, Ccdc127, Ccdc137, Ccdc14, Ccdc146,
Ccdc157, Ccdc162, Ccdc163, Ccdc171, Ccdc174, Ccdc18, Ccdc186, Ccdc28a, Ccdc30, Ccdc38, Ccdc43, Ccdc47, Ccdc59, Ccdc6, Ccdc66, Ccdc74a, Ccdc77, Ccdc82, Ccdc88c, Ccdc9, Ccdc92, Ccdc93, Ccdc97, Ccm2, Ccnc,
Ccnd2, Ccnd3, Ccndbp1, Ccne1, Ccne2, Ccng2, Ccni, Ccnk, Ccnl1, Ccno, Ccnt1, Ccnt2, Ccny, Ccnyl1, Ccpg1, Ccsap, Cct2, Cct5, Cct7, Cct8, Ccz1, Cd151, Cd164, Cd1d1, Cd2,
Cd274, Cd2ap, Cd3g, Cd46, Cd47, Cd48, Cd5, Cd55, Cd69, Cd82, Cd83, Cd96, Cdadc1, Cdc123, Cdc20, Cdc26, Cdc34, Cdc37, Cdc40, Cdc42, Cdc42se1, Cdc42se2, Cdc45, Cdc5l, Cdc6,
Cdc73, Cdca2, Cdca3, Cdca4, Cdca5, Cdip1, Cdipt, Cdiptos, Cdk1, Cdk13, Cdk17, Cdk19, Cdk20, Cdk2ap2, Cdk4, Cdk5, Cdk5r1, Cdk5rap1, Cdk5rap2, Cdk5rap3, Cdk6, Cdk7, Cdk9, Cdkl4, Cdkn2aip,
Cdkn2d, Cdnf, Cdon, Cds2, Cdt1, Cdv3, Cdyl, Cdyl2, Cebpb, Cebpg, Cebpz, Cebpzos, Cecr2, Celf1, Celsr1, Cemip2, Cenatac, Cenpa, Cenpc1, Cenpk, Cenpl, Cenpm, Cenpo, Cenpp, Cenps,
Cenpu, Cenpw, Cep104, Cep112, Cep120, Cep162, Cep164, Cep295, Cep350, Cep44, Cep55, Cep57, Cep57l1, Cep63, Cep68, Cep70, Cep83, Cep85, Cep85l, Cep95, Cep97, Cert1, Cfap184, Cfap20, Cfap410,
Cfap46, Cfap61, Cflar, Cggbp1, Chac2, Chaf1b, Chchd1, Chchd2l2, Chchd5, Chchd7, Chd1, Chd1l, Chd2, Chd8, Cherp, Chfr, Chic2, Chka, Chmp1a, Chmp4b, Chmp5, Chmp7, Chordc1, Chp1, Chpf,
Chst10, Chst12, Chst15, Chtf18, Ciao1, Ciao2a, Ciao2b, Ciao3, Ciapin1, Ciart, Cib1, Cic, Cilk1, Cinp, Cipc, Cirsr, Cisd2, Cish, Cited2, Ckap2, Clasp1, Clba1, Clcc1, Clcf1, Clcn2,
Clcn3, Clcn6, Cldn34c1, Cldn4, Cldnd1, Clec2d, Clec2i, Clic4, Clint1, Clip2, Clk2, Cln5, Clns1a, Clp1, Clpb, Clpp, Clptm1, Clptm1l, Cltc, Cluh, Cmas, Cmc1, Cmip, Cmtm6, Cnbp,
Cndp2, Cnksr3, Cnnm2, Cnnm3, Cnnm4, Cnot1, Cnot10, Cnot11, Cnot12, Cnot2, Cnot3, Cnot4, Cnot6, Cnot6l, Cnot7, Cnot8, Cnot9, Cnp, Cnppd1, Cnr2, Cnst, Cntrl, Cntrob, Coa5, Coa6,
Coa7, Coa8, Cog3, Cog6, Cog8, Coil, Col17a1, Colgalt1, Colgalt2, Commd3, Comtd1, Copb1, Copg1, Copg2, Cops2, Cops3, Cops4, Cops6, Cops7a, Coq10b, Coq4, Coq8a, Coq9, Coro1a, Coro1c,
Coro2b, Cotl1, Cox15, Cox20, Cox4i1, Cox5a, Cox6b1, Cox8a, Coxfa4, Cpap, Cpeb2, Cplane1, Cpne3, Cpped1, Cpsf1, Cpsf2, Cpsf3, Cpsf4, Cpsf6, Cpsf7, Cpt2, Cr1l, Cramp1, Crat, Crbn,
Crcp, Creb1, Creb3, Crebl2, Crebrf, Crebzf, Crem, Crim1, Crip2, Cript, Crispld2, Crk, Crkl, Crlf2, Crlf3, Crnkl1, Crocc, Crtc2, Crtc3, Crxos, Cry1, Cry2, Crybg2, Cryzl1, Csde1,
Csf1, Csf3, Csgalnact2, Csk, Csnk1a1, Csnk1g2, Csnk2a1, Csnk2b, Csrp1, Cstf2, Cstf2t, Cstf3, Ctbp1, Ctcf, Ctdp1, Ctdsp1, Ctdsp2, Ctdspl2, Ctnna3, Ctnnb1, Ctnnbip1, Ctnnbl1, Ctps1, Ctse, Ctu2,
Cul2, Cul3, Cul4a, Cul4b, Cul5, Cuta, Cutc, Cwc15, Cwc25, Cwf19l1, Cwf19l2, Cxcl10, Cxcr4, Cxxc1, Cyb561d1, Cyb561d2, Cyb5d2, Cyb5r4, Cycs, Cyfip2, Cyhr1, Cyld, Cyp39a1, Cyp4v3, Cyren,
Cyrib, Cyth1, Cyth2, Cytip, Czib, D16Ertd472e, D2hgdh, D3Ertd751e, Dad1, Dag1, Dap, Dars2, Daxx, Dazap1, Dazap2, Dbf4, Dbi, Dbil5, Dbnl, Dbp, Dbt, Dcaf1, Dcaf11, Dcaf12, Dcaf13,
Dcaf17, Dcaf4, Dcaf6, Dcakd, Dck, Dclre1a, Dclre1b, Dcp1a, Dcp1b, Dcp2, Dcph1, Dctn1, Dctn4, Dctn5, Dctn6, Dctpp1, Dcun1d1, Dda1, Ddb2, Ddhd1, Ddhd2, Ddi2, Ddias, Ddit3, Ddit4,
Ddost, Ddx10, Ddx18, Ddx23, Ddx24, Ddx31, Ddx39a, Ddx39b, Ddx3y, Ddx41, Ddx42, Ddx46, Ddx47, Ddx50, Ddx52, Ddx54, Ddx55, Ddx56, Ddx59, Dek, Dennd10, Dennd2d, Dennd4a, Dennd4b, Dennd6b,
Denr, Depdc5, Derl3, Desi1, Desi2, Det1, Dffb, Dgat1, Dgcr2, Dgcr6, Dgcr8, Dgka, Dgke, Dgkz, Dguok, Dhcr7, Dhdds, Dhfr, Dhodh, Dhrs1, Dhrs11, Dhrs7, Dhx16, Dhx35, Dhx38,
Dhx40, Dhx8, Dhx9, Diablo, Diaph1, Diaph2, Dicer1, Dio2, Dip2b, Dipk1a, Dipk2a, Dis3, Disp1, Dkc1, Dlg1, Dlg4, Dlgap4, Dlgap5, Dlx4, Dmac2, Dmtf1, Dmxl1, Dnaaf1, Dnaaf5, Dnai1,
Dnai4, Dnai7, Dnaja1, Dnaja2, Dnaja3, Dnajb1, Dnajb12, Dnajb2, Dnajb4, Dnajb5, Dnajb6, Dnajb9, Dnajc10, Dnajc11, Dnajc12, Dnajc13, Dnajc14, Dnajc16, Dnajc17, Dnajc24, Dnajc28, Dnajc3, Dnajc30, Dnajc5, Dnajc6,
Dnajc8, Dnal4, Dnase1l1, Dnhd1, Dnlz, Dnmt1, Dnpep, Dnttip1, Dock11, Dock4, Dock9, Dohh, Dolk, Donson, Dop1a, Dop1b, Dot1l, Dph1, Dph5, Dpm2, Dpy19l1, Dpy19l3, Dpy19l4, Dpysl2, Dr1,
Dram1, Drap1, Drc10, Drc8, Drg2, Dst, Dtl, Dtwd2, Dus1l, Dusp1, Dusp10, Dusp16, Dusp2, Dusp23, Dusp28, Dusp4, Dusp5, Dusp6, Dusp7, Dut, Dux, Dvl1, Dvl2, Dxo, Dync1h1,
Dync1i2, Dync1li1, Dync1li2, Dynll1, Dynll2, Dynlrb2, Dynlt1, Dyrk1a, Dyrk1b, Dyrk2, Dyrk3, Dzank1, E130116L18Rik, E2f1, E2f7, E4f1, Eaf2, Eapp, Ears2, Ebag9, Ecd, Echdc3, Eci2, Ect2, Ect2l,
Edem1, Edem3, Edrf1, Eed, Eef1a1, Eef1akmt1, Eef1g, Eef2, Eef2kmt, Eeig2, Eepd1, Efcab14, Efl1, Efr3a, Egln2, Egr1, Egr2, Ehd1, Ehd3, Ehd4, Ehmt1, Ehmt2, Eid2b, Eif1, Eif1a,
Eif1ad, Eif1b, Eif2a, Eif2ak1, Eif2ak3, Eif2ak4, Eif2b1, Eif2b3, Eif2b4, Eif2b5, Eif2s1, Eif2s3y, Eif3a, Eif3d, Eif3e, Eif3f, Eif3h, Eif3j1, Eif4a1, Eif4a2, Eif4a3, Eif4b, Eif4e2, Eif4ebp2, Eif4g2,
Eif5, Eif5a, Eif5a2, Eipr1, Elac1, Elac2, Elf2, Elf3, Elk3, Elk4, Ell, Ell3, Elmo2, Elmod2, Eloa, Elob, Eloc, Elovl7, Elp6, Emc2, Emc8, Emd, Emg1, Eml4, Eml5,
Enc1, Enoph1, Enpp1, Entpd5, Entpd6, Entr1, Ep300, Ep400, Epb41, Epb41l2, Epc1, Epg5, Ephb4, Epm2aip1, Epn1, Epo, Eprs1, Eps15, Eps15l1, Eps8l1, Ercc2, Ercc3, Ergic3, Eri1, Eri3,
Erich1, Erlec1, Erlin2, Ern1, Ero1b, Erp29, Errfi1, Esco1, Espl1, Esrra, Esyt1, Esyt2, Etf1, Etfdh, Etfrf1, Etnk1, Ets2, Etv1, Etv3, Etv5, Eva1b, Exo5, Exoc1, Exoc2, Exoc5,
Exoc6b, Exoc7, Exoc8, Exosc5, Exosc8, Ext1, Eya3, Ezh1, Ezr, F2r, F8a, Faap100, Faap20, Fadd, Faf1, Fahd1, Faim, Fam107b, Fam114a2, Fam117b, Fam149b, Fam162a, Fam168a, Fam168b, Fam174a,
Fam185a, Fam193a, Fam193b, Fam204a, Fam20b, Fam216a, Fam219a, Fam220a, Fam221a, Fam227a, Fam229b, Fam234a, Fam241a, Fam3a, Fam3c, Fam53a, Fam53c, Fam76a, Fam76b, Fam8a1, Fam90a1b, Fam98a, Fan1, Fancb, Fancc,
Fance, Far1, Farp2, Farsb, Fasn, Fau, Fbl, Fbrsl1, Fbxl12, Fbxl20, Fbxl3, Fbxl6, Fbxl9, Fbxo25, Fbxo3, Fbxo32, Fbxo33, Fbxo34, Fbxo36, Fbxo38, Fbxo45, Fbxo46, Fbxo48, Fbxo5, Fbxo8,
Fbxo9, Fbxw11, Fbxw5, Fbxw7, Fcf1, Fchsd2, Fcsk, Fdft1, Fdx2, Fdxacb1, Fdxr, Fem1a, Fem1b, Fem1c, Fen1, Fermt1, Fermt3, Ferry3, Fgd6, Fgf16, Fgf17, Fgf20, Fgf3, Fgfr1op2, Fgfrl1,
Fhip1b, Fhip2a, Fhit, Fhl4, Fignl1, Fitm2, Fiz1, Fkbp10, Fkbp15, Fkbp1a, Fkbp3, Fkbp4, Fkbp8, Flad1, Flcn, Fli1, Flt3l, Flvcr1, Flywch1, Fmnl3, Fmo5, Fmr1, Fnbp1, Fnbp4, Fndc11,
Fnip1, Fnip2, Fnta, Fos, Fosb, Fosl1, Fosl2, Foxa3, Foxf1, Foxj1, Foxj3, Foxk1, Foxn2, Foxn3, Foxo1, Foxo3, Foxo4, Foxo6, Foxp1, Foxred1, Foxred2, Fpgs, Fpgt, Fra10ac1, Frat1,
Frat2, Frg1, Frg2f1, Frmd4a, Frmd6, Fry, Fryl, Fscn1, Fstl3, Fth1, Ftl1, Fto, Fubp1, Fubp3, Fuca1, Fuom, Furin, Fus, Fut7, Fxr1, Fxyd5, Fyco1, Fyn, Fyttd1, Fzd7,
Fzr1, G2e3, G3bp1, G3bp2, Gabbr1, Gabpa, Gabpb1, Gadd45a, Gadd45g, Gak, Gale, Galk2, Galns, Galnt1, Gan, Ganab, Gapdh, Gapvd1, Gar1, Garre1, Gart, Gas2, Gas2l1, Gata3, Gatad2a,
Gatad2b, Gatc, Gatd1, Gatd3a, Gbf1, Gbp10, Gbp4, Gbp5, Gbp8, Gbp9, Gcc1, Gcdh, Gclm, Gcn1, Gcnt2, Gcsh, Gdap2, Gdf11, Gdf9, Gdpd5, Gdpgp1, Gemin4, Gemin5, Get1, Get4,
Gfm2, Gfod1, Gfod2, Gfpt1, Gga1, Ggact, Ggnbp2, Ghdc, Ghitm, Gid4, Gigyf2, Gimap1, Gimap6, Gimap7, Gimap9, Gin1, Ginm1, Gins2, Gipc1, Git1, Git2, Gk, Gk5, Gle1, Glmn,
Glrx5, Gls, Glud1, Glul, Glyr1, Gm10382, Gm10644, Gm10699, Gm10717, Gm10718, Gm10719, Gm10720, Gm10722, Gm10801, Gm10941, Gm11168, Gm11175, Gm11992, Gm20390, Gm20422, Gm20449, Gm20518, Gm21974, Gm21985, Gm21992,
Gm27021, Gm28042, Gm28043, Gm28047, Gm28053, Gm28778, Gm29394, Gm29427, Gm29609, Gm2a, Gm3625, Gm37988, Gm42878, Gm43552, Gm4861, Gm5113, Gm5148, Gm527, Gm5447, Gm5464, Gm5617, Gm6658, Gm826, Gm8369, Gm9903,
Gm9949, Gm9958, Gmcl1, Gmds, Gmeb2, Gmfb, Gmfg, Gmpr2, Gna11, Gna13, Gnai3, Gnb1, Gnb1l, Gnb2, Gne, Gng5, Gnl3l, Gnpnat1, Gnptab, Golga1, Golga2, Golga3, Golga5, Golgb1, Golm2,
Golph3, Golph3l, Gopc, Gorasp2, Gosr2, Got1, Gpank1, Gpatch2l, Gpatch8, Gpbp1, Gpbp1l1, Gpc3, Gpcpd1, Gpd2, Gphn, Gpi1, Gpkow, Gpn2, Gpn3, Gpnmb, Gpr107, Gpr132, Gpr137c, Gpr155, Gpr157,
Gpr174, Gpr19, Gpr39, Gpsm3, Gpt2, Gpx4, Gramd4, Grap, Grb2, Grcc10, Gria3, Grk4, Grk6, Grpel1, Gsk3b, Gskip, Gsn, Gspt1, Gstcd, Gstp3, Gtf2a1, Gtf2a2, Gtf2b, Gtf2e2, Gtf2h1,
Gtf2h3, Gtf2i, Gtf2ird2, Gtf3c2, Gtf3c4, Gtf3c6, Gtpbp1, Gtpbp3, Gtpbp4, Gtpbp6, Gtse1, Gucd1, Guf1, Guk1, Gxylt1, Gys1, H13, H2-Ab1, H2-DMb2, H2-Eb1, H2-T23, H2-T24, H2ac21, H2az1, H2az2,
H3-3a, H3c2, H4c1, Habp4, Hacd2, Hace1, Hacl1, Hadha, Hadhb, Hagh, Hal, Hap1, Harbi1, Haspin, Hat1, Haus2, Haus3, Haus4, Haus6, Haus8, Hbp1, Hcfc1, Hcfc1r1, Hdac10, Hdac4,
Hdac5, Hdac7, Hdac8, Hdgf, Hdgfl2, Hdhd2, Hdhd5, Hdlbp, Heatr5a, Heca, Hectd3, Hectd4, Heg1, Helb, Helq, Helz, Herc4, Herpud1, Herpud2, Hexd, Hexim1, Hexim2, Hey2, Hgs, Hibadh,
Hibch, Hif1a, Hif1an, Hilpda, Hinfp, Hint2, Hint3, Hipk1, Hira, Hivep1, Hivep3, Hjurp, Hk1, Hmbox1, Hmces, Hmg20a, Hmg20b, Hmgb1, Hmgb2, Hmgcl, Hmgn2, Hmgxb4, Hnrnpa0, Hnrnpa2b1, Hnrnpa3,
Hnrnpd, Hnrnpdl, Hnrnpf, Hnrnph1, Hnrnph3, Hnrnpk, Hnrnpl, Hnrnpr, Hnrnpu, Hnrnpul1, Homer1, Hook3, Hp1bp3, Hpcal1, Hpf1, Hpgds, Hps5, Hrob, Hs1bp3, Hs2st1, Hs6st1, Hsf2bp, Hsp90aa1, Hsp90ab1, Hspa13,
Hspa14, Hspa2, Hspa4l, Hspa9, Hspbap1, Hspbp1, Hspd1, Hspe1, Htra1, Htra2, Hyal3, Hycc1, Hycc2, Hyls1, Hypk, Iah1, Iars2, Iba57, Icam5, Icmt, Idh1, Ier3ip1, Iffo2, Ifi206, Ifi27l2a,
Ifnar1, Ifngr2, Ifrd2, Ift122, Ift140, Ift20, Ift25, Ift46, Ift57, Igbp1, Igf1r, Igsf11, Igsf8, Igsf9, Ik, Ikbip, Ikbkg, Ikzf2, Ikzf4, Ikzf5, Il16, Il17ra, Il1rap, Il1rl2, Il21r,
Il2rb, Il34, Il3ra, Il4i1, Il4ra, Il6ra, Ilf3, Ilk, Immt, Impa2, Impdh1, Impdh2, Ing1, Ing2, Ing3, Ing4, Inhca, Inip, Ino80b, Ino80c, Ino80d, Inpp4a, Inpp5a, Inpp5f, Inpp5k,
Insig1, Insig2, Insr, Ints10, Ints12, Ints13, Ints3, Ints6, Ints7, Ints9, Ip6k1, Ip6k2, Ipo11, Ipo4, Ipo5, Ipo8, Ipp, Ippk, Iqank1, Iqcb1, Iqcc, Iqce, Iqch, Iqck, Iqgap1,
Iqgap2, Irak2, Irak4, Ireb2, Irf1, Irf2, Irf2bp2, Irf2bpl, Irf8, Irf9, Irgq, Irs2, Isca1, Isca2, Iscu, Isg20l2, Ist1, Isy1, Itch, Itga6, Itgal, Itgb1bp1, Itgb2, Itgb3, Itgb7,
Itk, Itpk1, Itpkc, Itpr3, Itprid1, Itprid2, Itsn1, Itsn2, Ivns1abp, Izumo4, Jade1, Jade2, Jak1, Jakmip1, Jaml, Jarid2, Jkamp, Jmjd1c, Jmjd7, Jmy, Josd1, Jtb, Jun, Junb, Kansl1l,
Kansl3, Kat6a, Kat6b, Kat7, Katna1, Katnal1, Katnbl1, Kbtbd11, Kbtbd2, Kbtbd7, Kbtbd8, Kcna3, Kcnab2, Kcnh2, Kcnip2, Kcnn4, Kctd10, Kctd13, Kctd20, Kctd21, Kctd6, Kctd9, Kdm1a, Kdm1b, Kdm2b,
Kdm3a, Kdm3b, Kdm4c, Kdm4d, Kdm5a, Kdm5b, Kdm5c, Kdm6a, Kdm7a, Khdc1a, Khdc4, Khk, Khsrp, Kiaa0100, Kif14, Kif16b, Kif20b, Kif23, Kif24, Kif2a, Kifap3, Kifc1, Kifc2, Kifc5b, Kin,
Kiz, Klc4, Klf11, Klf13, Klf16, Klf2, Klf3, Klf4, Klf7, Klf9, Klhdc10, Klhdc3, Klhdc4, Klhl11, Klhl15, Klhl17, Klhl20, Klhl21, Klhl24, Klhl35, Klhl42, Klhl7, Klhl8, Kmt2a, Kmt2b,
Kmt2e, Kmt5c, Knl1, Knop1, Kntc1, Kpna1, Kpna2, Krabd3, Kras, Krcc1, Krr1, Krt16, Krt32, Krt80, Ksr1, Kti12, Kxd1, L2hgdh, L3hypdh, L3mbtl3, Lacc1, Lag3, Lamb3, Lamtor1, Lamtor4,
Lancl1, Lap3, Large2, Larp1b, Larp4, Larp4b, Larp7, Lars1, Las1l, Lasp1, Lats1, Lats2, Lbh, Lclat1, Lcorl, Lcp2, Ldb1, Ldlrap1, Lef1, Lefty1, Lemd2, Lemd3, Leng8, Leo1, Leprot,
Letm2, Lfng, Lgals2, Lgals8, Lhx3, Lig1, Lig4, Lima1, Limd2, Lims1, Lin52, Lin54, Lins1, Lipe, Litaf, Llgl1, Llph, Lmbr1, Lmbr1l, Lmbrd1, Lmf1, Lmf2, Lmna, Lmnb1, Lnpep,
Lnpk, Lnx2, Lonp1, Lonp2, Lpcat3, Lpin1, Lrba, Lrch1, Lrch3, Lrif1, Lrig1, Lrig2, Lrp1, Lrp11, Lrp6, Lrpprc, Lrrc1, Lrrc2, Lrrc24, Lrrc27, Lrrc41, Lrrc42, Lrrc51, Lrrc57, Lrrc58,
Lrrc59, Lrrc61, Lrrc8a, Lrrc8c, Lrrfip1, Lrriq3, Lrwd1, Lsm11, Lsm12, Lsm14b, Lsm3, Lsm4, Lsp1, Lss, Ltb, Ltn1, Ltv1, Luc7l2, Ly6e, Ly6i, Ly9, Lyar, Lypla1, Lyrm4, Lyrm7,
Lyrm9, Lyset, Lysmd1, Lysmd3, M6pr, Maco1, Macrod2, Mad2l1, Mafa, Maff, Mafg, Mafk, Mageb3, Magi1, Magi3, Maip1, Malt1, Mamdc4, Maml1, Maml3, Mamstr, Man1a, Man1b1, Man1c1, Man2a2,
Man2b2, Map1lc3a, Map1lc3b, Map2k4, Map2k6, Map3k2, Map3k8, Map4, Mapk1, Mapk11, Mapk14, Mapk3, Mapk6, Mapk7, Mapk8, Mapkap1, Mapkapk3, Mapkapk5, Mapre1, Mapre2, Marchf6, Marchf7, Marf1, Mark2, Mars1,
Mars2, Maskbp3, Mast3, Mast4, Mastl, Mat2a, Matcap1, Mau2, Max, Mbd2, Mbd3, Mbd5, Mbd6, Mblac2, Mbnl1, Mbnl2, Mboat7, Mbp, Mbtd1, Mbtps1, Mcee, Mcfd2, Mcl1, Mcm4, Mcm7,
Mcoln1, Mcph1, Mcrs1, Mctp2, Mcur1, Mdc1, Mdm2, Mdm4, Me2, Mea1, Meaf6, Mecp2, Med13l, Med14, Med15, Med16, Med17, Med18, Med21, Med26, Med31, Med6, Mef2d, Megf9, Meiosin,
Memo1, Mepce, Mesd, Metap1, Mettl17, Mettl25, Mettl25b, Mettl28, Mettl8, Mettl9, Mex3b, Mex3c, Mex3d, Mfap1a, Mfap1b, Mfap3, Mfge8, Mfn1, Mfng, Mfsd11, Mfsd6l, Mfsd8, Mgat1, Mgat4b, Mgme1,
Mgmt, Mgrn1, Mgst3, Mia2, Mia3, Micos13, Micu1, Micu2, Micu3, Mid1, Mideas, Midn, Mief1, Mier1, Miga2, Milr1, Mims1, Mims2, Mindy2, Mios, Mipol1, Mis18bp1, Mitd1, Mix23, Mki67,
Mknk1, Mknk2, Mkrn1, Mkrn2, Mlec, Mlf2, Mlh1, Mlkl, Mllt10, Mllt11, Mllt3, Mlst8, Mmaa, Mmachc, Mmadhc, Mmd, Mmp17, Mms19, Mmut, Mnd1, Mnt, Moap1, Mob1a, Mob2, Mob3a,
Mob4, Mocs2, Mogat1, Mon1a, Mon1b, Mon2, Morc2a, Morc3, Morf4l1, Morf4l2, Morn1, Mospd1, Mospd2, Mospd3, Mpc1, Mpc2, Mpdu1, Mphosph10, Mphosph6, Mphosph9, Mplkip, Mpnd, Mpp7, Mpst, Mpv17l,
Mpz, Mrfap1, Mri1, Mrm1, Mrpl1, Mrpl11, Mrpl14, Mrpl15, Mrpl17, Mrpl18, Mrpl2, Mrpl30, Mrpl32, Mrpl34, Mrpl38, Mrpl39, Mrpl40, Mrpl41, Mrpl43, Mrpl44, Mrpl45, Mrpl46, Mrpl49, Mrpl51, Mrpl52,
Mrpl57, Mrps11, Mrps14, Mrps16, Mrps18b, Mrps18c, Mrps23, Mrps27, Mrps33, Mrps5, Mrps6, Mrrf, Mrtfa, Msh3, Msh6, Msi2, Msl2, Msl3l2, Mst1, Msto1, Mt-Cyb, Mt2, Mta2, Mtch1, Mtch2
